Organism: Candida tropicalis MYA-3404
Source: Gene Ontology annotations
Aspect: biological process
Evidence codes: IEA electronic annotation

Genes annotated directly (1):
- BCY1 (cAMP-dependent protein kinase regulatory subunit): acts upstream of or within, IEA

Further genes annotated to more specific terms (14):
- PCL2 (cyclin)
- PCL1 (Pcl1p)
- HGC1 (cyclin)
- CTRG_04752 (uncharacterized protein)
- CTRG_02552 (uncharacterized protein)
- CCN1 (Ccn1p)
- CLB2 (B-type cyclin)
- BUR2 (Bur2p)
- PCL7 (Pcl7p)
- SSN8 (cyclin-dependent protein serine/threonine kinase regulator)
- CLG1 (Clg1p)
- CTRG_05970 (uncharacterized protein)
- CLB4 (B-type cyclin)
- CTRG_04588 (TFIIH complex kinase subunit)

GO term: regulation of protein phosphorylation
Any process that modulates the frequency, rate or extent of addition of phosphate groups into an amino acid in a protein.
Identifier: GO:0001932
Synonyms: regulation of protein amino acid phosphorylation
Parent terms: is a regulation of protein modification process; is a regulation of phosphorylation
Regulates: regulates protein phosphorylation
Child terms with annotated genes: regulation of protein kinase activity (14)
